actin-myosin filament sliding
Homo sapiens, Harmonizome dataset GO Biological Process Annotations 2025

The sliding movement of actin thin filaments and myosin thick filaments past each other. (Gene Ontology, GO_0033275)

Link: http://amigo.geneontology.org/amigo/term/GO:0033275
Set type: biological process
Association: gene-biological process associations from curated gene annotations
Measurement: association by literature curation

Genes (16):
ACTC1 MYH2 MYH3 MYH4 MYH6 MYH7 MYH8 MYL1 MYL11 MYL6 MYL6B TCAP TNNI3 TNNT2 TPM1 TTR
